Set: Celiac Disease
Species: Homo sapiens
Database: Enrichr library GeDiPNet 2023
Set type: genes associated with a disease
Resource: http://gedipnet.bicnirrh.res.in/

Genes (143):
ABCC6, ACACA, ACE, ADCY7, ADGRL2, AFF3, ANKRD30A, ANKRD55, APOB, APOC3, ARHGAP31, ASAH2, ATG16L1, ATXN2, ATXN2L, BACH2, BLTP1, C1orf141, CAPN8, CARD9, CARINH, CCR3, CCR4, CD247, CD28,
CD36, CD80, CIITA, CNTNAP2, CRB1, CTLA4, CXCL10, CXCL11, CXCL9, DAG1, DLEU1, ELMO1, ERAP2, ETS1, FCGR3A, FNBP1, FRMD4B, FUT2, GATD3, GBP5, GPR35, HECTD4, HLA-DPB1, HLA-DQA1, HLA-DQA2,
HLA-DQB1, HLA-DRB1, ICOS, ICOSLG, IFI27, IFNG, IGF2-AS, IL12A, IL12A-AS1, IL12RB1, IL15, IL18R1, IL2, IL21, IL23R, IL2RA, INAVA, INS-IGF2, IRF4, IRF5, LCN2, LINC00824, LINC00993, LINC01250, LINC01934,
LINC02649, LINC02901, LPL, LPP, LRAT, LRRK2, LURAP1L, MAGI2, MMEL1, MMP12, MMP3, MROH3P, MST1, MYNN, MYO9B, NCF2, NFIA, NKAIN2, NKD1, NONOP2, NRXN1, PCK1, PHLDB1, PIWIL2, PLEK,
POU2AF1, PPP1R12B, PTEN, PTPN2, PTPRK, PUS10, REL-DT, RMI2, RUNX1, RUNX3, S100A9, SH2B3, SLC6A14, SLC9A4, SMAD3, SMG7, SOAT2, SPIB, SRCAP, STAT3, STAT4, SUOX, TAGAP, TCF4, TFF1,
TGM2, THEMIS, TMEM187, TNFRSF14, TNFRSF9, TNFSF15, TNPO3, UBASH3A, UBD, UGT1A4, UPB1, UQCRC2P1, VNN1, WNT3, YDJC, ZFP36L1, ZMIZ1, ZNF335
